Relations of Homo sapiens FCRL4 in curated interaction databases, through Pathway Commons

FCRL4 interacts with ADO (IntAct/BioGRID) [PMID 28514442]; BMP10 (IntAct/BioGRID) [PMID 32296183]; DERL1 (IntAct/BioGRID) [PMID 32296183]; DTX2 (IntAct/BioGRID) [PMID 32296183]; FCRL5 (BioGRID) [PMID 33961781]; HCCS (BioGRID) [PMID 33961781]; JAGN1 (IntAct/BioGRID) [PMID 32296183]; MOCS1 (IntAct/BioGRID) [PMID 28514442, 33961781]; MUC15 (IntAct/BioGRID) [PMID 26186194, 28514442, 33961781]; NINJ2 (IntAct/BioGRID) [PMID 32296183]; TFF1 (IntAct/BioGRID) [PMID 21982860]; TFF2 (IntAct/BioGRID) [PMID 21982860]; TREX1 (BioGRID) [PMID 33961781]; ZNF76 (IntAct/BioGRID) [PMID 32296183].